Organism: Caenorhabditis elegans
Source: WormBase anatomy annotations

Genes expressed here (41):
- unc-36 (Voltage-dependent calcium channel unc-36): WBPaper00027747 | enriched, WBPaper00061340
- npr-10 (G-protein coupled receptors family 1 profile domain-containing protein): WBPaper00061871
- paqr-2 (Adiponectin receptor protein): WBPaper00039827
- srab-4 (Serpentine Receptor, class AB (Class A-like)): WBPaper00024667
- ceh-63 (Homeobox protein ceh-63): WBPaper00040555; WBPaper00060123 | enriched, WBPaper00061340; WBPaper00061651; WBPaper00065841
- npr-6 (G-protein coupled receptors family 1 profile domain-containing protein): WBPaper00055565 | enriched, WBPaper00065841
- snf-5 (Sodium-dependent transporter snf-5): uncertain, WBPaper00042235
- cam-1 (Tyrosine-protein kinase receptor cam-1): WBPaper00003851
- unc-103 (Cyclic nucleotide-binding domain-containing protein;Potassium voltage-gated channel unc-103): WBPaper00005799
- acr-2 (Acetylcholine receptor subunit beta-type acr-2): WBPaper00035548
- ilys-5 (lysozyme): uncertain, WBPaper00049981
- zag-1 (Zinc finger E-box-binding homeobox protein zag-1): WBPaper00060123 | enriched, WBPaper00061340
- php-3 (Homeobox protein php-3): WBPaper00060123; WBPaper00062521 | enriched, WBPaper00061340
- npr-11 (Putative neuropeptide Y receptor 11): uncertain, WBPaper00059878
- sqr-1 (G-protein coupled receptors family 1 profile domain-containing protein;Putative G-protein coupled receptor F59B2.13): WBPaper00002319
- C54D10.5 (G-protein coupled receptors family 1 profile domain-containing protein): uncertain, WBPaper00050558
- ser-1 (G-protein coupled receptors family 1 profile domain-containing protein): uncertain, WBPaper00029300
- srb-16 (Serpentine receptor class beta-16): WBPaper00051449 | uncertain, WBPaper00053510
- glr-1 (Glutamate receptor 1): WBPaper00002309
- mbr-1 (Mblk-1-related factor 1): enriched, WBPaper00061340 | uncertain, WBPaper00026753
- sng-1 (Synaptogyrin homolog 1): WBPaper00039786
- lin-41 (Protein lin-41): WBPaper00061922
- nmgp-1 (Neuronal Membrane GlycoProtein): WBPaper00062210
- tba-9 (Tubulin alpha chain): uncertain, WBPaper00036195
- sri-18 (Serpentine Receptor, class T): WBPaper00053510
- egl-4 (cGMP-dependent protein kinase;cGMP-dependent protein kinase egl-4): WBPaper00005774
- frpr-7 (G-protein coupled receptors family 1 profile domain-containing protein): WBPaper00055565
- twk-40 (Potassium channel domain-containing protein): WBPaper00064001; WBPaper00066958 | enriched, WBPaper00061340
- hcp-3 (Histone H3-like centromeric protein hcp-3): uncertain, WBPaper00005281
- hlh-14 (Helix-loop-helix protein 14): WBPaper00039776 | enriched, WBPaper00061340
- acr-5 (Acetylcholine receptor subunit alpha-type acr-5): WBPaper00060815 | enriched, WBPaper00065841
- sem-4 (Spalt-like protein sem-4): WBPaper00004300 | enriched, WBPaper00061340; WBPaper00065841
- ceh-14 (LIM/homeobox protein ceh-14): WBPaper00003981; WBPaper00042307; WBPaper00060123; 1 more | enriched, WBPaper00065841
- trp-4 (Ion transport domain-containing protein): WBPaper00027194; WBPaper00060815 | enriched, WBPaper00065841
- dop-5 (G-protein coupled receptors family 1 profile domain-containing protein): WBPaper00050525 | enriched, WBPaper00061340
- kal-1 (WAP-type 'four-disulfide core): WBPaper00004727; WBPaper00005236
- eat-4 (Major facilitator superfamily (MFS) profile domain-containing protein;putative vesicular glutamate transporter eat-4): WBPaper00044482; WBPaper00060815 | enriched, WBPaper00061340; WBPaper00061651; WBPaper00065841
- ari-1.1 (E3 ubiquitin-protein ligase ari-1.1): WBPaper00027075
- ceh-1 (Homeobox protein ceh-1): WBPaper00060815
- lin-11 (Protein lin-11): WBPaper00004906
- ser-4 (G-protein coupled receptors family 1 profile domain-containing protein): uncertain, WBPaper00006180

Genes expressed here: WBPaper00034741 (11):
che-7, inx-10, inx-11, inx-13, inx-17, inx-18, inx-5, inx-7, inx-9, unc-7, unc-9

Genes expressed here: WBPaper00060123 (13):
ceh-100, ceh-21, ceh-30, ceh-38, ceh-39, ceh-41, ceh-44, ceh-48, ceh-58, ceh-74, ceh-82, ceh-88, zfh-2

Genes expressed here: enriched, WBPaper00061340 (227):
T01C1.4, K08E7.6, ubql-1, calf-1, glb-18, ric-19, Y106G6G.2, W07G4.5, C25F9.12, pmp-3, C39F7.1, cank-26, gst-40, W02C12.2, C25F9.11, F29A7.4, ZK1010.10, vab-1, ccdc-149, EGAP2.2, K03H6.5, hmg-11, unc-76, C26D10.6, K09D9.3,
C54G4.5, unc-38, C50F4.6, anoh-2, pdfr-1, Y62E10A.6, F23C8.13, mfsd-6, C01F1.6, sto-2, Y116F11A.6, F20D6.8, C05E11.3, F32B5.2, npr-23, ZK930.2, msa-1, F15G9.1, F32D8.15, F14F7.5, C48B4.3, Y55D5A.4, ubh-2, F57B7.2, mif-4,
Y55B1AR.2, lbp-1, tag-180, apt-9, Y48A6C.8, egl-20, srx-116, cest-35.2, jnk-1, moc-2, K08C7.1, pqn-18, C34D1.4, C48B4.7, Y57G11C.22, ben-1, unc-53, nlp-59, F10E7.9, nlp-18, mdl-1, npr-25, dig-1, B0457.6, unc-80,
F35B3.7, his-61, gpc-2, acr-12, C49A9.2, gcy-22, M60.4, gpb-1, dma-1, Y54G2A.72, B0416.3, flp-5, gtnt-18, F38B6.6, ric-4, max-1, C52A10.3, dkf-2, T07F12.4, rpy-1, K09H11.11, C25F9.2, C54E10.6, M176.5, Y57A10C.9,
T02E9.5, acox-1.5, ldb-1, nssp-24, ZK673.5, ida-1, oac-4, F30F8.5, his-72, Y39A3B.3, W08A12.3, acs-19, clip-1, glb-27, T14B4.9, F44E2.10, tba-1, mrp-6, M03C11.1, chil-25, vab-7, F14H3.3, ubh-3, lis-1, cccp-1,
rga-9, F15D3.9, Y58A7A.5, M03F8.6, kcnl-2, pbo-5, iglr-1, sto-4, F33E2.10, F22B7.3, his-62, F13E9.11, tspo-1, slc-17.1, ceh-12, K09F6.6, nhr-115, his-35, T26C11.4, tbc-7, ZK652.8, F48E3.2, F13C5.1, F39B2.3, R10E11.5,
Y41G9A.6, Y73F8A.5, nhr-112, Y72A10A.1, oig-1, ppk-2, ctdh-1, rgs-10, C14F11.7, Y39E4B.6, ZK470.1, pag-3, C09F5.3, atat-2, meic-1, unc-24, ncs-2, ncs-3, ubc-17, pod-1, R13H4.5, aex-2, C14A11.5, unc-1, sro-1,
jip-1, rgs-1, cutl-15, F22D3.4, cmd-1, egl-36, F45E1.1, jkk-1, ZC443.4, K08B5.2, W05H12.1, clec-144, F35H12.6, twk-30, hsp-16.41, B0244.5, gpa-7, F49E2.5, Y34D9A.8, cdka-1, hda-11, marc-4, pes-5, aex-6, dyf-7,
Y40B10A.9, lgc-57, rgs-6, atic-1, Y43F8C.3, ncx-10, fox-1, casy-1, C15B12.4, R04B3.2, nlp-12, C05D9.7, H11E01.3, rab-3, AH9.1, C25F9.6, rab-19, tat-2, kmo-2, AH9.6, gpr-158, T28D6.4, cpx-1, fbxa-137, npr-17,
C11E4.8, C31H5.5

Genes expressed here: enriched, WBPaper00061340; WBPaper00065841 (29):
abts-3, acr-24, attf-4, ceh-10, ckr-2, cpd-2, F43G6.4, fmi-1, frpr-13, hot-3, K09H11.6, kcnl-1, lgc-35, lgc-53, ncs-1, nlp-11, nob-1, nssp-12, pcdr-1, plx-2, siss-1, sprr-2, T20B3.14, ten-1, tsct-1,
VM106R.1, Y41D4B.24, ZK757.1, ZK757.10

Genes expressed here: enriched, WBPaper00061340; WBPaper00061651 (14):
- acp-6 (Histidine phosphatase family protein)
- egl-21 (Carboxypeptidase E)
- F43C9.2 (Calmodulin;EF-hand domain-containing protein)
- F55C10.5 (Protein phosphatase 1 regulatory subunit 14B)
- his-37 (Histone H4)
- his-41 (putative histone H2B 3)
- K02F2.5 (Conserved secreted protein)
- lntl-1 (LIN-24 (Twenty-four) Like)
- pgal-1 (putative peptidyl-alpha-hydroxyglycine alpha-amidating lyase pgal-1)
- pghm-1 (putative peptidylglycine alpha-hydroxylating monooxygenase 1)
- ptb-1 (RRM domain-containing protein)
- sbt-1 (Neuroendocrine protein 7B2)
- T10B5.4 (N-acetyltransferase domain-containing protein;aralkylamine N-acetyltransferase)
- tpan-1 (Antitoxin)

Genes expressed here: enriched, WBPaper00061340; WBPaper00061651; WBPaper00065841 (20):
- arrd-16 (Arrestin C-terminal-like domain-containing protein)
- arrd-17 (Arrestin domain-containing protein 17)
- F15B9.6 (uncharacterized protein)
- F32B4.5 (KCTD8/12/16 H1 domain-containing protein)
- F58H1.7 (Prohormone-4)
- flp-15 (FMRF-Like Peptide)
- flp-7 (TPMQRSSMVRF-amide 2)
- glb-19 (Globin domain-containing protein)
- nlp-13 (Neuropeptide-Like Protein)
- nlp-43 (Neuropeptide-Like Protein)
- nlp-53 (Neuropeptide-Like Protein)
- nlp-99 (Neuropeptide-Like Protein)
- odr-2 (Homolog of Odr-2 (Two);Protein quiver;Protein sleepless)
- shk-1 (Potassium voltage-gated channel protein shk-1)
- T05C12.11 (uncharacterized protein)
- ubh-1 (Ubiquitin carboxyl-terminal hydrolase)
- vab-23 (C4H2-type domain-containing protein)
- W05E10.5 (GATA zinc finger domain-containing protein 14-like)
- Y51H7C.3 (Lzipper-MIP1 domain-containing protein)
- Y55B1BR.6 (Ovule protein)

Genes expressed here: enriched, WBPaper00061651; WBPaper00065841 (25):
glb-10, Y34B4A.10, acr-20, gplb-1, Y52B11A.4, ZK54.3, C45G9.14, gln-3, flp-24, nlp-55, gst-1, nssp-1, F07A5.4, rskn-1, cutl-3, glb-13, nra-1, nlp-41, R11A5.3, pct-1, unc-104, F22B5.4, F26F12.8, nssp-47, K03A1.4

Genes expressed here: enriched, WBPaper00061651 (42):
atp-1, atp-6, C14E2.12, C44B11.6, C56G2.4, cab-1, chdp-1, ctc-1, ctc-2, ctc-3, CYTB, egl-3, F44E5.4, F44E5.5, frm-1, hsp-110, kin-1, linc-7, M05D6.5, mec-12, nac-3, ND1, ndfl-4, rol-6, rpl-12,
rpl-23A.1, rpl-27, rpl-7A, rplp-1, rps-16, T10G3.8, taap-1, unc-115, unc-69, vps-25, W05H9.3, xbp-1, Y17D7C.3, Y43F8B.2, Y53F4B.45, ZK380.6, ZK512.7

Genes expressed here: enriched, WBPaper00065841 (119):
aakg-1, acc-3, acr-19, ador-1, AH9.4, akap-1, anmt-1, arrd-6, attf-6, bug-1, C05D12.2, C10B5.3, C14C6.13, C39D10.11, C43F9.11, C50D2.1, C50D2.2, cat-6, catp-7, chaf-1, clec-181, col-89, cyts-1, del-1, des-2,
dmsr-3, dpy-18, dyf-11, efn-2, F14D7.4, F25H5.2, F26F12.5, F40A3.6, F40G12.2, F42A9.8, F45H10.5, F46F2.5, F47F2.1, F52D10.4, F52E10.4, F53C3.3, F53C3.4, F53C3.6, frpr-14, frpr-16, frpr-18, frpr-4, gcy-29, gfrl-1, gnrr-4,
gogo-1, hecw-1, hpo-30, ins-1, ins-17, itm-2, K04C2.7, K10D6.4, linc-73, mca-2, mod-1, nep-26, nhr-6, nlp-47, nlp-62, npr-12, npr-16, npr-27, npr-7, nssp-13, nssp-18, nssp-91, ocam-1, ocr-1, pamn-1,
pbo-6, pdf-1, pzls-1, R12C12.9, rab-37, rund-1, srb-17, sre-4, sre-6, sri-62, srt-10, sue-1, syx-3, T10B10.9, T12D8.5, T19H5.4, T21C9.11, T22F3.10, T22F3.11, T25B6.6, T25E4.1, T27A10.2, tmc-1, trp-2, twk-16,
twk-29, tyra-2, wrt-2, Y116A8B.1, Y42A5A.1, Y43F8C.11, Y48C3A.5, Y4C6B.4, Y50D4B.1, Y51H7C.13, Y54G2A.41, Y73B3A.17, Y73B3A.2, zipt-7.1, ZK265.7, ZK616.1, ZK721.3, ZK721.4, ZK742.6

Structure: DVC
Neuron class of one ring interneuron, cell body in dorsorectal ganglion.
Identifier: WBbt:0004821
Parent terms: is a interneuron; is a dorsal-rectal ganglion neuron; is a nerve ring neuron
